meiotic DNA double-strand break formation
Sus scrofa, Gene Ontology annotations

The cell cycle process in which double-strand breaks are generated at defined hotspots throughout the genome during meiosis I. This results in the initiation of meiotic recombination.

Identifier: GO:0042138
Parent terms: is a DNA metabolic process; is a meiosis I cell cycle process
Aspect: biological process
Evidence codes: IBA biological aspect of ancestor; IEA electronic annotation; ISS sequence or structural similarity

Genes annotated directly (7):
- HORMAD1 (HORMA domain containing 1): involved in, ISS; IEA
- IHO1 (interactor of HORMAD1 1): involved in, IEA; IBA
- MEI4 (meiotic double-stranded break formation protein 4): involved in, IEA; IBA
- MRE11 (MRE11 homolog, double strand break repair nuclease): involved in, IBA
- SPO11 (SPO11 initiator of meiotic double strand breaks): involved in, IEA
- TOP6BL (TOP6B like initiator of meiotic double strand breaks): involved in, IEA; IBA
- UCHL3 (ubiquitin C-terminal hydrolase L3): involved in, ISS
